microRNA set: USP22
Species: Homo sapiens
Database: miEAA, miRTarBase mature

microRNAs (79):
hsa-miR-642b-3p, hsa-miR-4723-5p, hsa-miR-346, hsa-miR-365a-3p, hsa-miR-34b-3p, hsa-miR-3926, hsa-miR-4524a-3p, hsa-miR-6499-3p, hsa-miR-1236-5p, hsa-miR-3612, hsa-miR-548s, hsa-miR-4743-5p, hsa-miR-328-5p, hsa-miR-4728-5p, hsa-miR-125b-2-3p, hsa-miR-642a-3p, hsa-miR-4704-3p, hsa-miR-485-5p, hsa-miR-6782-5p, hsa-miR-765, hsa-miR-873-3p, hsa-miR-5698, hsa-miR-940, hsa-miR-4252, hsa-miR-637,
hsa-miR-8061, hsa-miR-7111-5p, hsa-miR-650, hsa-miR-200c-3p, hsa-miR-605-3p, hsa-miR-6785-5p, hsa-miR-3179, hsa-miR-6516-5p, hsa-miR-4763-3p, hsa-miR-885-5p, hsa-miR-3202, hsa-miR-7106-5p, hsa-miR-29c-5p, hsa-miR-6876-5p, hsa-miR-6795-5p, hsa-miR-4476, hsa-miR-6835-3p, hsa-miR-6885-5p, hsa-miR-4524b-3p, hsa-miR-6893-5p, hsa-miR-4537, hsa-miR-587, hsa-miR-6503-3p, hsa-miR-139-3p, hsa-miR-6825-5p,
hsa-miR-6870-5p, hsa-miR-6887-5p, hsa-miR-149-3p, hsa-miR-3922-3p, hsa-miR-6889-3p, hsa-miR-3176, hsa-miR-1182, hsa-miR-127-5p, hsa-miR-6883-5p, hsa-miR-1827, hsa-miR-455-3p, hsa-miR-3190-5p, hsa-miR-483-3p, hsa-miR-7109-5p, hsa-let-7b-5p, hsa-miR-1227-3p, hsa-miR-320a-3p, hsa-miR-3680-5p, hsa-miR-4760-5p, hsa-miR-6808-5p, hsa-miR-4652-5p, hsa-miR-361-5p, hsa-miR-1207-5p, hsa-miR-183-5p, hsa-miR-3154,
hsa-miR-4433b-3p, hsa-miR-6845-3p, hsa-miR-376a-5p, hsa-miR-218-5p
